Organism: Homo sapiens
Source: Enrichr library DisGeNET
Set type: genes associated with a disease
Resource: https://www.disgenet.org

Genes (26):
CDKN1A CYP11B1 REN DMD HLA-C DUSP1 WNK1 ATM ADRB2 GRK2 TNF CYP17A1 SLC12A3 UTS2 SLC33A1 ACE AQP4 BCL2 ATP2A2 ADM GH1 MMP2 AGTR1 GRK5 PGR-AS1
CFTR

Gene list: Fluid overload
